# regulation of receptor localization to synapse

Organism: Homo sapiens
Source: miEAA, miRPathDB GO Biological process mature

microRNAs (1):
hsa-miR-585-3p
